# viral life cycle (GO:0019058)

Organism: Mus musculus
Source: miEAA, GO Annotations indirect mature

microRNAs (12):
- mmu-miR-344e-3p
- mmu-miR-466a-3p
- mmu-miR-297b-3p
- mmu-miR-669m-3p
- mmu-miR-344d-3p
- mmu-miR-466n-3p
- mmu-miR-467f
- mmu-miR-543-3p
- mmu-miR-467g
- mmu-miR-466d-3p
- mmu-miR-466e-3p
- mmu-miR-410-3p
